Transcription factor: ATF3 (activating transcription factor 3)
Species: Homo sapiens
Database: DoRothEA
Confidence scale: A (highest, curated) to E (lowest, predicted from motifs or co-expression)

Confidence C, negative mode of regulation (47):
- AKAP13 (A-kinase anchoring protein 13)
- ANXA1 (annexin A1)
- BHLHE40 (basic helix-loop-helix family member e40)
- CCL5 (C-C motif chemokine ligand 5)
- COA7 (cytochrome c oxidase assembly factor 7)
- CREB5 (cAMP responsive element binding protein 5)
- CYRIB (CYFIP related Rac1 interactor B)
- ETS2 (ETS proto-oncogene 2, transcription factor)
- GCLC (glutamate-cysteine ligase catalytic subunit)
- GLIS3 (GLIS family zinc finger 3)
- GNA12 (G protein subunit alpha 12)
- HSPB1 (heat shock protein family B (small) member 1)
- ID1 (inhibitor of DNA binding 1)
- KDM4C (lysine demethylase 4C)
- KDM6B (lysine demethylase 6B)
- KLF6 (KLF transcription factor 6)
- LDLR (low density lipoprotein receptor)
- MAPKAP1 (MAPK associated protein 1)
- MAPRE2 (microtubule associated protein RP/EB family member 2)
- MED15 (mediator complex subunit 15)
- MIDEAS (mitotic deacetylase associated SANT domain protein)
- MYO18A (myosin XVIIIA)
- NFIA (nuclear factor I A)
- PCBP1 (poly(rC) binding protein 1)
- PDE4B (phosphodiesterase 4B)
- PER1 (period circadian regulator 1)
- PRPF31 (pre-mRNA processing factor 31)
- PTP4A1 (protein tyrosine phosphatase 4A1)
- RAD9A (RAD9 checkpoint clamp component A)
- RCAN1 (regulator of calcineurin 1)
- RUNX1 (RUNX family transcription factor 1)
- SELE (selectin E)
- SMOX (spermine oxidase)
- SND1 (staphylococcal nuclease and tudor domain containing 1)
- SPAG9 (sperm associated antigen 9)
- SPRED2 (sprouty related EVH1 domain containing 2)
- SREBF1 (sterol regulatory element binding transcription factor 1)
- STAT3 (signal transducer and activator of transcription 3)
- SYTL2 (synaptotagmin like 2)
- TOM1L2 (target of myb1 like 2 membrane trafficking protein)
- TRIB1 (tribbles pseudokinase 1)
- TSC22D2 (TSC22 domain family member 2)
- UBC (ubiquitin C)
- VGLL4 (vestigial like family member 4)
- VMP1 (vacuole membrane protein 1)
- ZBTB20 (zinc finger and BTB domain containing 20)
- ZFP36L1 (ZFP36 like 1 zinc finger CCCH-type)

Confidence C, positive mode of regulation (3):
- ASNS (asparagine synthetase (glutamine-hydrolyzing))
- DDIT3 (DNA damage inducible transcript 3)
- GDF15 (growth differentiation factor 15)
